Set: TG(20:4(5Z,8Z,11Z,14Z)/20:4(8Z,11Z,14Z,17Z)/o-18:0)
Species: Homo sapiens
Database: Harmonizome dataset HMDB Metabolites of Enzymes
Link: http://www.hmdb.ca/metabolites/HMDB54297
Set type: metabolite
Association: protein-metabolite associations by manual literature curation
Measurement: association by literature curation

Genes (34):
APOA1, APOA4, APOA5, APOB, APOC3, APOE, CD36, CEL, CES1, CETP, CPT1A, CPT1B, CPT2, DGAT1, DGAT2, LIPA, LIPC, LIPE, LIPF, LIPG, LPL, MGLL, MOGAT1, MOGAT2, MOGAT3,
MTTP, P4HB, PLB1, PNLIP, PNLIPRP1, PNLIPRP2, PNPLA3, PNPLA4, SLC27A1
